Organism: Homo sapiens
Source: miEAA, NPInter mature

microRNAs (80):
hsa-miR-4302 hsa-miR-6838-5p hsa-miR-548t-5p hsa-miR-606 hsa-miR-545-3p hsa-miR-568 hsa-miR-944 hsa-miR-497-3p hsa-miR-26b-3p hsa-miR-3179 hsa-miR-4252 hsa-miR-632 hsa-miR-513c-5p hsa-miR-576-3p hsa-miR-320d hsa-miR-30c-1-3p hsa-miR-188-3p hsa-miR-4429 hsa-miR-648 hsa-miR-548c-3p hsa-miR-218-1-3p hsa-miR-15b-3p hsa-miR-130b-3p hsa-miR-4465 hsa-miR-595
hsa-miR-3121-3p hsa-miR-4288 hsa-miR-1248 hsa-miR-574-3p hsa-miR-26a-2-3p hsa-miR-3152-3p hsa-miR-195-3p hsa-miR-320c hsa-miR-577 hsa-miR-1206 hsa-miR-548n hsa-miR-34b-3p hsa-miR-4325 hsa-miR-30b-3p hsa-miR-424-3p hsa-miR-30d-3p hsa-miR-513a-3p hsa-miR-1297 hsa-miR-5195-3p hsa-miR-145-3p hsa-miR-186-3p hsa-miR-2053 hsa-miR-513b-5p hsa-miR-135b-3p hsa-miR-34c-3p
hsa-miR-30e-3p hsa-miR-4274 hsa-miR-2115-3p hsa-miR-548p hsa-miR-639 hsa-miR-30a-3p hsa-miR-320b hsa-miR-329-3p hsa-miR-2278 hsa-miR-3115 hsa-miR-138-2-3p hsa-miR-323b-3p hsa-miR-548m hsa-miR-362-3p hsa-miR-561-3p hsa-miR-600 hsa-miR-548g-3p hsa-miR-340-3p hsa-miR-588 hsa-miR-16-1-3p hsa-miR-155-3p hsa-miR-3148 hsa-miR-337-3p hsa-miR-498-5p hsa-miR-1260b
hsa-miR-4257 hsa-miR-15a-3p hsa-miR-374b-3p hsa-miR-654-3p hsa-miR-320a-3p

microRNA set: ARL5B
